Relations of Homo sapiens ZNF727 in curated interaction databases, through Pathway Commons

ZNF727 interacts with H4C1 (BioGRID) [PMID 29104064]; H4C11 (BioGRID) [PMID 29104064]; H4C12 (BioGRID) [PMID 29104064]; H4C13 (BioGRID) [PMID 29104064]; H4C14 (BioGRID) [PMID 29104064]; H4C15 (BioGRID) [PMID 29104064]; H4C16 (BioGRID) [PMID 29104064]; H4C2 (BioGRID) [PMID 29104064]; H4C3 (BioGRID) [PMID 29104064]; H4C4 (BioGRID) [PMID 29104064]; H4C5 (BioGRID) [PMID 29104064]; H4C6 (BioGRID) [PMID 29104064]; H4C8 (BioGRID) [PMID 29104064]; H4C9 (BioGRID) [PMID 29104064]; RNF123 (BioGRID) [PMID 29676528].